Organism: Drosophila melanogaster
Source: FlyBase gene groups

Members (3):
- GatA
- GatC
- GatB

Gene group: Glutamyl-trna(gln) amidotransferase complex (GATCAB)
Identifier: FBgg0002000
